Gene list: abnormality of the hand
Species: Homo sapiens
Database: Harmonizome dataset GWASdb SNP-Phenotype Associations
Description: An abnormality affecting one or both hands. (Human Phenotype Ontology, HP_0001155)
Link: http://jjwanglab.org/gwasdb/gwasdb2/gwasdb2/go_trait/HP:0001155
Set type: phenotype
Association: gene-phenotype associations by manual GWAS curation
Measurement: genetic association by data aggregation from genome-wide association and other genetic association studies

Genes (365):
HLA-DRA, IL23R, STAT4, TSBP1, LPP, ATG16L1, NOTCH4, TNXB, BLTP1, OTUD3, ATXN2, ITGAM, HLA-DPA1, ERBB3, BAG6, TAP2, MCCD1, CARINH, HLA-F-AS1, EHMT2, CLEC16A, HLA-DMB, C2, NAA25, CD58,
NKX2-3, ETS1, CTSH, HLA-DQA2, HLA-DQB2, HLA-DRB4, IL13, EVI5, TAGAP, ZGPAT, CFB, TRAF1, TNFRSF1A, TNFSF14, AHI1, TNPO3, LACC1, BTNL2, PUS10, TNIP1, HLA-DQA1, TNFAIP3, GSDMB, CEP43, MST1,
MMEL1, BACH2, GLIS3, ANKRD55, CD86, SIRPG, IL2RA, HLA-DMA, CCR6, CD69, IFIH1, PRKD2, CYP24A1, METTL1, CDSN, PSORS1C1, POU5F1, CTLA4, CBLB, STAT3, SP140, PTPN2, TNFSF15, TCF19, SLC30A7,
KIF1B, BANK1, RNF5, BRD2, NCOA5, SPRED2, PPT2, CDKAL1, ZMIZ1, STAT2, LOC100506459, ITLN1, JAZF1, INAVA, ATXN2L, AGAP2, HORMAD2, SBNO2, DHX16, ICOSLG, AGER, TIMMDC1, MALT1, CD247, CD6,
IGF2, PHRF1, DKKL1, MAPK1, ZNF767P, SKAP2, ICOS, RNASEL, HLA-DPB1, PXK, PLEK, PVT1, ARHGAP31, CD40, CLECL1, CD226, SPATA2, MPV17L2, MERTK, C6orf15, ADAD1, SLC15A2, UBASH3A, BATF, CIMAP1B,
IL7R, CTNNA3, MLANA, ZFP90, LOC100506047, SLC44A4, IL17REL, MACIR, FAM107A, HLA-F, RPS6KB1, KCNMA1, ZBTB46, MANBA, SOX5, PRRC2A, HSPA1L, WHR1, MGAT5, EPS15L1, SKIC2, HCG22, HACE1, PRKRA, SPEF2,
LOC100294145, NELFE, SAE1, AK5, SUMF1, MSH5, MPHOSPH9, MYNN, SNHG28, TMEM39A, CLSTN2, SYK, GRB10, ARHGEF10, GPC5, PVR, ZNF433, KIF21B, VAV2, TRIM31, KANK1, MUCL3, LINC01551, ASAP1, PDZRN4,
CSMD1, LEKR1, NDFIP1, DNAJB11, RAPGEF5, RPL5, RREB1, RELN, FCRL3, NRXN1, MOG, C1GALT1, ALPK2, TRIM2, EGFL6, CHST12, PLCL2, NLRP11, CARMIL1, SLC24A3, TIAM1, TOGARAM2, TLL1, PCSK5, YWHAG,
MET, AXDND1, OPCML, TG, KPNB1, IL12A, LOC100506023, NCKAP5, GPR75-ASB3, SAMD12, VTI1A, POPDC3, POU2F3, FHIT, DDX39B, IMMP2L, HSDL1, ETV6, CDH18, PCDH7, DYSF, DIPK1A, ELMO1, ERBB4, PHACTR2,
HS6ST3, TRIM10, HDAC9, SDCBP2, NXN, TBC1D4, CLDN14, RNF213, PARD3B, TNKS, SMAD3, EFNA5, APBB1IP, MCTP2, CNDP2, GRM7, DGKQ, DPPA2, PKIA, HEMK1, RBMS3, CCHCR1, MAML3, GATC, CYFIP1,
NKAIN2, ALDH1A2, EVA1A, HSD17B2, CD300A, ZNF423, NSD1, CASK, COL27A1, SLIT3, NPHS2, DENND1A, ERG, TGFBR3, LRRC4C, PSORS1C2, ANKRD26P3, GRIK1, NRG1, GALNT17, CTNND2, STX8, E2F5, MAGEB10, TNP2,
RBFOX1, TRAPPC9, ST6GALNAC3, LOC388210, CACNA2D1, CPVL, MUC22, PTCHD1-AS, CPE, KSR2, ARHGEF12, CADM2, MUC21, SYN3, ZBTB20, CRACD, CPNE4, AACS, RIN2, BABAM2, ARHGEF3, TRIM26, ASB3, APOM, DNAAF4,
A2ML1, PLXNA2, CNTN6, ROBO2, OSBP2, NCF4, IL6, EPHA6, SFSWAP, LOC158435, RPS6KA1, ARHGAP17, PPP3CA, ZFP69, IL7, RAB3B, HNRNPLL, RRP1B, ALK, ARMC9, GFI1, AGBL1, KDM4C, TSPAN16, IRAK2,
GRIK4, GIMAP1-GIMAP5, DSCAML1, NOL10, TENM4, CENPM, AGPAT1, CHODL, RSPO2, NPAS3, C1QB, SUSD3, DOCK2, SORBS2, CADPS2, FBXO32, USP8, HPGDS, DNM3, LRRK1, UNC5B, PTGER3, CTNNA2, ICAM3, PDZD2,
CDH11, TTYH2, IL12RB2, HAPLN1, COL25A1, PAK5, TAFA1, MXD1, HDGFL3, DIAPH1, CYB5B, LOC440600, KLRB1, DSCAM, STK39
